Phenotype: Generalized hyperreflexia
Species: Homo sapiens
Database: Human Phenotype Ontology gene annotations
Identifier: HP:0007034
Synonyms: Generalised hyperreflexia
Parent terms: is a Hyperreflexia

Genes with this phenotype in their diseases (17):
- AARS1 (alanyl-tRNA synthetase 1): Trichothiodystrophy (ORPHA:33364, occasional)
- ABCD1 (ATP binding cassette subfamily D member 1): X-linked cerebral adrenoleukodystrophy (ORPHA:139396, occasional)
- SLC2A1 (solute carrier family 2 member 1): Classic glucose transporter type 1 deficiency syndrome (ORPHA:71277, frequent)
- SPG7 (SPG7 matrix AAA peptidase subunit, paraplegin): Primary lateral sclerosis (ORPHA:35689, very frequent)
- NADK2 (NAD kinase 2, mitochondrial): progressive encephalopathy with leukodystrophy due to DECR deficiency (OMIM:616034, 1/1)
- TARS1 (threonyl-tRNA synthetase 1): Trichothiodystrophy (ORPHA:33364, occasional)
- GTF2E2 (general transcription factor IIE subunit 2): Trichothiodystrophy (ORPHA:33364, occasional)
- ERCC3 (ERCC excision repair 3, TFIIH core complex helicase subunit): Trichothiodystrophy (ORPHA:33364, occasional)
- ERCC2 (ERCC excision repair 2, TFIIH core complex helicase subunit): Trichothiodystrophy (ORPHA:33364, occasional)
- SLC25A12 (solute carrier family 25 member 12): developmental and epileptic encephalopathy, 39 (OMIM:612949, 1/1)
- DBR1 (debranching RNA lariats 1): Trichothiodystrophy (ORPHA:33364, occasional)
- GTF2H5 (general transcription factor IIH subunit 5): Trichothiodystrophy (ORPHA:33364, occasional)
- EEF2 (eukaryotic translation elongation factor 2): Spinocerebellar ataxia type 26 (ORPHA:101112, occasional)
- MPLKIP (M-phase specific PLK1 interacting protein): Trichothiodystrophy (ORPHA:33364, occasional)
- CARS1 (cysteinyl-tRNA synthetase 1): Trichothiodystrophy (ORPHA:33364, occasional)
- RNF113A (ring finger protein 113A): Trichothiodystrophy (ORPHA:33364, occasional)
- SLC52A3 (solute carrier family 52 member 3): progressive bulbar palsy (OMIM:211500)
